M16.63
Homo sapiens, BloodGen3 blood transcription modules

Module aggregate: A33
Method: co-expression across 16 blood transcriptome conditions

Genes (35):
- TSPAN2 (tetraspanin 2)
- RGS18 (regulator of G protein signaling 18)
- RAP1A (RAP1A, member of RAS oncogene family)
- CD24 (CD24 molecule)
- RNASE4 (ribonuclease A family member 4)
- RGS2 (regulator of G protein signaling 2)
- KIAA0319L (KIAA0319 like)
- DHX34 (DExH-box helicase 34)
- RAB43 (RAB43, member RAS oncogene family)
- DNAJB12 (DnaJ heat shock protein family (Hsp40) member B12)
- AVL9 (AVL9 cell migration associated)
- TOPORS (TOP1 binding arginine/serine rich protein, E3 ubiquitin ligase)
- PLAGL1 (PLAG1 like zinc finger 1)
- TRAF6 (TNF receptor associated factor 6)
- FBXO30 (F-box protein 30)
- YWHAB (tyrosine 3-monooxygenase/tryptophan 5-monooxygenase activation protein beta)
- ARHGAP24 (Rho GTPase activating protein 24)
- TMLHE (trimethyllysine hydroxylase, epsilon)
- MGST1 (microsomal glutathione S-transferase 1)
- CDKN2B (cyclin dependent kinase inhibitor 2B)
- CLCC1 (chloride channel CLIC like 1)
- UBE2D3 (ubiquitin conjugating enzyme E2 D3)
- LRIF1 (ligand dependent nuclear receptor interacting factor 1)
- RB1CC1 (RB1 inducible coiled-coil 1)
- LRRFIP1 (LRR binding FLII interacting protein 1)
- CELF2 (CUGBP Elav-like family member 2)
- ARPC3 (actin related protein 2/3 complex subunit 3)
- COPE (coat protein complex I subunit epsilon)
- TMEM169 (transmembrane protein 169)
- LPGAT1 (lysophosphatidylglycerol acyltransferase 1)
- ADCY3 (adenylate cyclase 3)
- FAM209B (family with sequence similarity 209 member B)
- HS.541752
- HS.575256
- HS.580797
